# PRPF4B

Organism: Homo sapiens
Source: miEAA, miRTarBase mature

microRNAs (35):
hsa-miR-1275, hsa-miR-149-3p, hsa-miR-1827, hsa-miR-30a-5p, hsa-miR-3175, hsa-miR-3192-3p, hsa-miR-371a-5p, hsa-miR-4502, hsa-miR-4525, hsa-miR-4528, hsa-miR-4665-5p, hsa-miR-4723-5p, hsa-miR-4728-5p, hsa-miR-4729, hsa-miR-4762-3p, hsa-miR-4786-3p, hsa-miR-5010-5p, hsa-miR-5585-3p, hsa-miR-5698, hsa-miR-606, hsa-miR-616-3p, hsa-miR-625-5p, hsa-miR-637, hsa-miR-6731-5p, hsa-miR-6785-5p,
hsa-miR-6808-5p, hsa-miR-6825-5p, hsa-miR-6870-5p, hsa-miR-6883-5p, hsa-miR-6893-5p, hsa-miR-7111-5p, hsa-miR-7843-3p, hsa-miR-8085, hsa-miR-873-5p, hsa-miR-940
